autosomal dominant intellectual developmental disorder 42
Caenorhabditis elegans, Alliance of Genome Resources disease annotations

An autosomal dominant intellectual developmental disorder that has material basis in an autosomal dominant mutation of the GNB1 gene on chromosome 1p36.33.

Identifier: DOID:0070072
Synonyms: autosomal dominant mental retardation 42; autosomal dominant non-syndromic intellectual disability 42; GLOBAL DEVELOPMENTAL DELAY-NEURO-OPHTHALMOLOGICAL ABNORMALITIES-SEIZURES-INTELLECTUAL DISABILITY SYNDROME; INTELLECTUAL DISABILITY, AUTOSOMAL DOMINANT 42; MRD42
Parent terms: is a autosomal dominant intellectual developmental disorder
Evidence codes: IEA electronic annotation

Associated genes (1):
- gpb-1 (Guanine nucleotide-binding protein subunit beta-1;WD_REPEATS_REGION domain-containing protein): implicated via orthology, IEA based on GNB1 (Hsa)
